Structure: neural crest
Species: Danio rerio
Database: Alliance of Genome Resources curated wild-type expression
Description: A cell population arising from the dorsolateral aspect of the central nervous system primordium during the segmentation period, and later migrating along stereotyped pathways to give rise to a diverse and well-defined set of cell types including pigment cells, peripheral neurons and glia, and head cartilage.
Identifier: ZFA:0000045
Parent terms: is a anatomical entity; is a portion of tissue
Child terms with annotated genes: vagal neural crest (11); trunk neural crest (32); cranial neural crest (89); cardiac neural crest (6); premigratory neural crest (11); migratory neural crest (18); neural crest cell (102)
Aspect: zebrafish anatomy

Genes expressed here (237):
- abcc4: (Segmentation:5-9 somites, RNA in situ) PMID:25173977; (Segmentation:5-9 somites, RNA in situ); 2 more
- acbd7: (Segmentation:26+ somites, RNA in situ); (Segmentation:20-25 somites, RNA in situ); 1 more
- adcyap1a: (Pharyngula:Prim-5, RNA in situ) PMID:12483690; (Segmentation:14-19 somites, RNA in situ) PMID:12483690
- adgrg6 (adhesion G protein-coupled receptor G6): (Pharyngula:Prim-5, RNA in situ) PMID:24067352
- afap1l1b (actin filament associated protein 1 like 1b): (Segmentation:14-19 somites, RNA in situ)
- alcama: (Segmentation:14-19 somites, RNA in situ); (Segmentation:20-25 somites, RNA in situ) PMID:16750657
- alcamb: (Segmentation:20-25 somites, RNA in situ) PMID:16750657
- aldh16a1: (Pharyngula:Prim-5, RNA in situ); (Segmentation:20-25 somites, RNA in situ); 1 more
- aldh2.2: (Segmentation:20-25 somites, RNA in situ); (Segmentation:26+ somites, RNA in situ); 1 more
- alx1: (Segmentation:5-9 somites, RNA in situ) PMID:23059813; (Segmentation:1-4 somites, RNA in situ) PMID:30513303
- alx3: (Pharyngula:Prim-5, RNA in situ) PMID:23059813
- amdhd2: (Pharyngula:Prim-5, RNA in situ); (Segmentation:20-25 somites, RNA in situ); 2 more
- amer1: (Segmentation:5-9 somites, RNA in situ) PMID:38255806
- ankrd50l: (Segmentation:1-4 somites, RNA in situ); (Segmentation:10-13 somites, RNA in situ); 1 more
- aox5: (Pharyngula:Prim-5, RNA in situ) PMID:18417109; (Pharyngula:Prim-5, RNA in situ); 2 more
- ap3b1a: (Segmentation:20-25 somites, RNA in situ); (Pharyngula:Prim-5, RNA in situ); 2 more
- aqp7: (Segmentation:14-19 somites, RNA in situ)
- atic: (Segmentation:26+ somites, RNA in situ); (Pharyngula:Prim-5, RNA in situ); 1 more
- atp1b3a: (Segmentation:1-4 somites, RNA in situ); (Segmentation:10-13 somites, RNA in situ); 1 more
- atp6v1ab: (Segmentation:14-19 somites, RNA in situ); (Segmentation:20-25 somites, RNA in situ); 2 more
- bace2 (beta-secretase 2): (Segmentation:26+ somites, RNA in situ); (Segmentation:14-19 somites, RNA in situ); 3 more
- barx1: (Pharyngula:Prim-5, RNA in situ) PMID:18590717
- bco1: (Pharyngula:Prim-5, RNA in situ); (Segmentation:26+ somites, RNA in situ); 1 more
- bhlhe40: (Segmentation:14-19 somites, RNA in situ) PMID:16678499; (Segmentation:14-19 somites, RNA in situ) PMID:28556369; 2 more
- bhlhe41: (Segmentation:14-19 somites, RNA in situ) PMID:19578937; (Segmentation:26+ somites, RNA in situ) PMID:19578937
- bmp5: (Pharyngula:Prim-5, RNA in situ) PMID:27790787; (Segmentation:14-19 somites, RNA in situ) PMID:27790787
- bmper: (Segmentation:5-9 somites, RNA in situ) PMID:24089471; (Pharyngula:Prim-5, RNA in situ) PMID:16439480; 1 more
- btbd6b (BTB domain containing 6b): (Segmentation:14-19 somites, RNA in situ)
- calb2b: (Pharyngula:Prim-5, RNA in situ) PMID:28396290; (Pharyngula:Prim-25, RNA in situ) PMID:28396290
- ccnd1: (Segmentation:14-19 somites, RNA in situ); (Segmentation:5-9 somites, RNA in situ)
- cdon: (Segmentation:10-13 somites, RNA in situ); (Pharyngula:Prim-5, RNA in situ) PMID:39239564; 7 more
- chaf1a: (Pharyngula:Prim-5, RNA in situ) PMID:34365742
- chpfa: (Pharyngula:Prim-25, RNA in situ) PMID:23703795
- chsy3 (chondroitin sulfate synthase 3): (Pharyngula:Prim-5, RNA in situ) PMID:23703795
- cited4b: (Segmentation:20-25 somites, RNA in situ); (Segmentation:5-9 somites, RNA in situ); 4 more
- cndp2: (Segmentation:20-25 somites, RNA in situ); (Segmentation:26+ somites, RNA in situ); 1 more
- cnn3a: (Segmentation:1-4 somites, RNA in situ); (Segmentation:14-19 somites, RNA in situ); 2 more
- col11a1b: (Pharyngula:Prim-5, RNA in situ) PMID:20647059
- col15a1b: (Segmentation:14-19 somites, RNA in situ)
- col5a1: (Pharyngula:Prim-5, RNA in situ) PMID:20647059
- crestin (crestin): (Segmentation:5-9 somites, RNA in situ) PMID:38255806; (Segmentation:5-9 somites, RNA in situ) PMID:17721442; 56 more
- crestinl: (Segmentation:14-19 somites, RNA in situ); (Pharyngula:Prim-5, RNA in situ); 5 more
- crip2: (Segmentation:5-9 somites, RNA in situ) PMID:18292601; (Segmentation:10-13 somites, RNA in situ) PMID:18292601
- ctsba: (Segmentation:20-25 somites, RNA in situ); (Segmentation:26+ somites, RNA in situ); 2 more
- ctsc: (Segmentation:26+ somites, RNA in situ); (Pharyngula:Prim-5, RNA in situ); 1 more
- cxcr4a: (Segmentation:5-9 somites, RNA in situ) PMID:36117635
- cxcr4b: (Segmentation:14-19 somites, RNA in situ)
- cyb5a: (Pharyngula:Prim-5, RNA in situ); (Segmentation:20-25 somites, RNA in situ); 1 more
- cyp26a1: (Segmentation:14-19 somites, RNA in situ)
- cyria: (Segmentation:5-9 somites, RNA in situ) PMID:27827822; (Segmentation:20-25 somites, RNA in situ) PMID:27827822; 1 more
- cyth1b: (Segmentation:14-19 somites, RNA in situ); (Pharyngula:Prim-5, RNA in situ); 5 more
- dacha (dachshund a): (Pharyngula:Prim-5, RNA in situ) PMID:11850192
- dachc: (Segmentation:20-25 somites, RNA in situ) PMID:11850192; (Pharyngula:Prim-5, RNA in situ) PMID:11850192
- dachd: (Segmentation:14-19 somites, RNA in situ)
- dct (dopachrome tautomerase): (Pharyngula:Prim-5, RNA in situ) PMID:23139843; (Segmentation:26+ somites, RNA in situ) PMID:10433906
- ddx21: (Segmentation:1-4 somites, RNA in situ); (Segmentation:10-13 somites, RNA in situ); 1 more
- degs1: (Pharyngula:Prim-5, RNA in situ); (Segmentation:20-25 somites, RNA in situ); 1 more
- dera: (Segmentation:26+ somites, RNA in situ); (Segmentation:14-19 somites, RNA in situ); 2 more
- disc1: (Pharyngula:Prim-5, RNA in situ) PMID:19570850
- dlg1a (discs large MAGUK scaffold protein 1a): (Segmentation:20-25 somites, RNA in situ); (Segmentation:26+ somites, RNA in situ); 1 more
- dlx2a: (Segmentation:26+ somites, RNA in situ) PMID:22241841; (Segmentation:26+ somites, RNA in situ) PMID:20980661; 31 more
- dlx3b: (Segmentation:5-9 somites, RNA in situ) PMID:31784460
- dmxl2 (Dmx like 2): (Segmentation:5-9 somites, RNA in situ) PMID:24802872; (Segmentation:1-4 somites, RNA in situ) PMID:24802872
- dtnbp1a: (Segmentation:14-19 somites, RNA in situ); (Segmentation:20-25 somites, RNA in situ); 2 more
- edn1: (Pharyngula:Prim-5, RNA in situ) PMID:23806211
- ednraa: (Pharyngula:Prim-5, RNA in situ) PMID:23806211; (Pharyngula:Prim-5, RNA in situ) PMID:17166927; 1 more
- ednrab: (Segmentation:10-13 somites, RNA in situ); (Segmentation:1-4 somites, RNA in situ); 5 more
- egr2b: (Segmentation:10-13 somites, RNA in situ) PMID:19135438; (Segmentation:14-19 somites, RNA in situ)
- eif2s1b: (Segmentation:1-4 somites, RNA in situ); (Segmentation:5-9 somites, RNA in situ); 1 more
- erbb2: (Segmentation:5-9 somites, RNA in situ) PMID:15797019; (Segmentation:20-25 somites, RNA in situ) PMID:15797019
- ets1: (Segmentation:26+ somites, RNA in situ); (Segmentation:14-19 somites, RNA in situ); 5 more
- exoc3l2b: (Segmentation:5-9 somites, RNA in situ) PMID:20463035
- fgf3: (Segmentation:14-19 somites, RNA in situ)
- fgfr1b: (Segmentation:10-13 somites, RNA in situ) PMID:19733072; (Segmentation:20-25 somites, RNA in situ) PMID:19733072
- flncb: (Pharyngula:Prim-5, RNA in situ); (Segmentation:26+ somites, RNA in situ); 1 more
- flrt3: (Segmentation:14-19 somites, RNA in situ)
- fmoda: (Segmentation:26+ somites, RNA in situ); (Segmentation:20-25 somites, RNA in situ); 1 more
- foxc1a: (Pharyngula:Prim-5, RNA in situ) PMID:25250569; (Pharyngula:Prim-5, RNA in situ) PMID:30684501; 1 more
- foxc1b: (Pharyngula:Prim-15, RNA in situ) PMID:25250569; (Pharyngula:Prim-5, RNA in situ) PMID:25250569; 1 more
- foxd1: (Segmentation:14-19 somites, RNA in situ)
- foxd3: (Segmentation:5-9 somites, RNA in situ) PMID:38255806; (Segmentation:5-9 somites, RNA in situ) PMID:17724731; 79 more
- foxi1: (Segmentation:5-9 somites, RNA in situ); (Segmentation:10-13 somites, RNA in situ); 2 more
- fscn1a: (Segmentation:5-9 somites, RNA in situ); (Segmentation:1-4 somites, RNA in situ) PMID:25607881; 4 more
- gadd45bb: (Segmentation:20-25 somites, RNA in situ); (Segmentation:26+ somites, RNA in situ); 1 more
- gart: (Segmentation:20-25 somites, RNA in situ); (Pharyngula:Prim-5, RNA in situ); 1 more
- gch2: (Pharyngula:Prim-5, RNA in situ); (Segmentation:20-25 somites, RNA in situ); 1 more
- gdf6a (growth differentiation factor 6a): (Segmentation:1-4 somites, RNA in situ); (Segmentation:1-4 somites, RNA in situ) PMID:24089471; 5 more
- gipc2: (Segmentation:1-4 somites, RNA in situ); (Segmentation:5-9 somites, RNA in situ); 2 more
- gmps: (Segmentation:26+ somites, RNA in situ); (Segmentation:20-25 somites, RNA in situ); 1 more
- gpd1b: (Pharyngula:Prim-5, RNA in situ); (Segmentation:14-19 somites, RNA in situ); 2 more
- gpr143: (Segmentation:14-19 somites, RNA in situ); (Pharyngula:Prim-5, RNA in situ); 2 more
- grhl2b: (Segmentation:14-19 somites, RNA in situ) PMID:22223680; (Pharyngula:Prim-5, RNA in situ) PMID:22223680; 1 more
- gsdmeb: (Segmentation:26+ somites, RNA in situ) PMID:14736743
- gstp1.2: (Segmentation:20-25 somites, RNA in situ); (Segmentation:26+ somites, RNA in situ); 1 more
- hes1: (Segmentation:10-13 somites, RNA in situ); (Segmentation:5-9 somites, RNA in situ); 1 more
- hoxa2b: (Pharyngula:Prim-5, RNA in situ) PMID:17013879
- hoxa3a: (Segmentation:14-19 somites, RNA in situ) PMID:15054858; (Segmentation:14-19 somites, RNA in situ)
- hoxb2a: (Pharyngula:Prim-5, RNA in situ); (Segmentation:20-25 somites, RNA in situ); 1 more
- hoxb3a (homeobox B3a): (Pharyngula:Prim-5, RNA in situ) PMID:17013879; (Segmentation:14-19 somites, RNA in situ) PMID:15054858; 1 more
- id2a: (Segmentation:1-4 somites, RNA in situ); (Segmentation:5-9 somites, RNA in situ); 5 more
- id:ibd1125: (Segmentation:10-13 somites, RNA in situ)
- il17rd: (Pharyngula:Prim-5, RNA in situ) PMID:15944192
- im:7142667: (Segmentation:10-13 somites, RNA in situ); (Segmentation:1-4 somites, RNA in situ); 1 more
- im:7142864: (Segmentation:26+ somites, RNA in situ); (Pharyngula:Prim-5, RNA in situ); 1 more
- im:7158176: (Segmentation:10-13 somites, RNA in situ); (Segmentation:5-9 somites, RNA in situ); 1 more
- im:7159118: (Segmentation:1-4 somites, RNA in situ); (Segmentation:5-9 somites, RNA in situ); 2 more
- impdh1b (inosine monophosphate dehydrogenase 1b): (Segmentation:20-25 somites, RNA in situ); (Pharyngula:Prim-5, RNA in situ); 2 more
- inka1a: (Segmentation:26+ somites, RNA in situ); (Pharyngula:Prim-5, RNA in situ) PMID:18590717; 7 more
- itga9: (Segmentation:5-9 somites, RNA in situ); (Segmentation:20-25 somites, RNA in situ); 5 more
- itgb1b: (Segmentation:14-19 somites, RNA in situ)
- itpkcb: (Segmentation:1-4 somites, RNA in situ); (Segmentation:5-9 somites, RNA in situ); 1 more
- junbb: (Segmentation:14-19 somites, RNA in situ)
- kctd15a (potassium channel tetramerization domain containing 15a): (Segmentation:10-13 somites, RNA in situ); (Segmentation:14-19 somites, RNA in situ); 2 more
- kita: (Segmentation:26+ somites, RNA in situ) PMID:10433906; (Segmentation:26+ somites, RNA in situ); 2 more
- klf15: (Segmentation:20-25 somites, RNA in situ); (Pharyngula:Prim-5, RNA in situ); 1 more
- klf2b: (Segmentation:14-19 somites, RNA in situ); (Segmentation:5-9 somites, RNA in situ); 2 more
- krt18b: (Pharyngula:Prim-5, RNA in situ); (Segmentation:20-25 somites, RNA in situ); 1 more
- lef1: (Segmentation:5-9 somites, RNA in situ) PMID:10446273; (Segmentation:14-19 somites, RNA in situ) PMID:10446273; 1 more
- lmo4la: (Segmentation:14-19 somites, RNA in situ)
- loxl3b: (Segmentation:5-9 somites, RNA in situ); (Segmentation:14-19 somites, RNA in situ); 2 more
- lpla (lipoprotein lipase a): (Segmentation:5-9 somites, RNA in situ); (Segmentation:1-4 somites, RNA in situ); 2 more
- lratb.1: (Segmentation:14-19 somites, RNA in situ) PMID:17098734; (Pharyngula:Prim-5, RNA in situ) PMID:17098734
- lrmda: (Segmentation:20-25 somites, RNA in situ); (Segmentation:26+ somites, RNA in situ); 1 more
- lrrc8da (leucine rich repeat containing 8 VRAC subunit Da): (Pharyngula:Prim-5, RNA in situ); (Segmentation:14-19 somites, RNA in situ); 2 more
- ltk: (Pharyngula:Prim-5, RNA in situ) PMID:18369445
- marveld1: (Segmentation:14-19 somites, RNA in situ)
- meis3: (Segmentation:20-25 somites, RNA in situ)
- mitfa: (Segmentation:14-19 somites, RNA in situ) PMID:16228014; (Segmentation:14-19 somites, RNA in situ) PMID:11543618; 10 more
- mocos: (Segmentation:20-25 somites, RNA in situ); (Segmentation:26+ somites, RNA in situ); 2 more
- mpv17 (mitochondrial inner membrane protein MPV17): (Segmentation:26+ somites, RNA in situ); (Segmentation:20-25 somites, RNA in situ); 1 more
- msx1b: (Segmentation:14-19 somites, RNA in situ) PMID:27790787; (Segmentation:5-9 somites, RNA in situ) PMID:11969259; 2 more
- msx3: (Segmentation:5-9 somites, RNA in situ); (Segmentation:10-13 somites, RNA in situ); 1 more
- mych: (Segmentation:1-4 somites, RNA in situ) PMID:18446220
- nav2b (neuron navigator 2b): (Segmentation:5-9 somites, RNA in situ); (Segmentation:1-4 somites, RNA in situ); 1 more
- nes: (Segmentation:5-9 somites, RNA in situ) PMID:36117635
- neurog1: (Segmentation:14-19 somites, RNA in situ) PMID:15932753
- nid1b: (Segmentation:10-13 somites, RNA in situ)
- nrarpa: (Segmentation:14-19 somites, RNA in situ) PMID:16228014
- nusap1: (Pharyngula:Prim-5, RNA in situ) PMID:21203972; (Segmentation:10-13 somites, RNA in situ) PMID:21203972
- ovol1a: (Segmentation:1-4 somites, RNA in situ) PMID:20463035; (Segmentation:5-9 somites, RNA in situ) PMID:20463035; 2 more
- pah: (Segmentation:14-19 somites, RNA in situ); (Segmentation:20-25 somites, RNA in situ); 2 more
- paics: (Pharyngula:Prim-5, RNA in situ); (Segmentation:20-25 somites, RNA in situ); 1 more
- pax3a: (Segmentation:5-9 somites, RNA in situ) PMID:30073783; (Segmentation:10-13 somites, RNA in situ) PMID:25131448
- pax3b: (Pharyngula:Prim-5, RNA in situ) PMID:18417109
- pax7a: (Segmentation:14-19 somites, RNA in situ) PMID:28832322; (Pharyngula:Prim-5, immunohistochemistry) PMID:17554685; 1 more
- pcdh10a (protocadherin 10a): (Pharyngula:Prim-5, RNA in situ); (Segmentation:26+ somites, RNA in situ); 2 more
- pcdh18a: (Segmentation:1-4 somites, RNA in situ) PMID:18468594; (Gastrula:Bud, RNA in situ) PMID:18468594
- pde7a: (Segmentation:1-4 somites, RNA in situ); (Segmentation:5-9 somites, RNA in situ); 1 more
- pdgfra (platelet-derived growth factor receptor, alpha polypeptide): (Segmentation:5-9 somites, RNA in situ) PMID:18264099; (Segmentation:5-9 somites, RNA in situ); 4 more
- pepd: (Segmentation:26+ somites, RNA in situ); (Segmentation:20-25 somites, RNA in situ); 1 more
- phlda1: (Segmentation:20-25 somites, RNA in situ); (Pharyngula:Prim-5, RNA in situ); 1 more
- plcb3: (Pharyngula:Prim-5, RNA in situ) PMID:17239364
- plscr3b: (Segmentation:20-25 somites, RNA in situ)
- pmela: (Segmentation:14-19 somites, RNA in situ)
- pnp4a: (Segmentation:14-19 somites, RNA in situ) PMID:28556369; (Segmentation:26+ somites, RNA in situ) PMID:20460180
- pold1 (polymerase (DNA directed), delta 1, catalytic subunit): (Pharyngula:Prim-5, RNA in situ) PMID:16096653
- ppat: (Pharyngula:Prim-5, RNA in situ); (Segmentation:26+ somites, RNA in situ); 1 more
- prdm12b: (Segmentation:26+ somites, RNA in situ); (Segmentation:20-25 somites, RNA in situ); 1 more
- prdm1a: (Segmentation:5-9 somites, RNA in situ) PMID:15680355; (Segmentation:5-9 somites, RNA in situ) PMID:36117635
- prdx1: (Segmentation:26+ somites, RNA in situ); (Pharyngula:Prim-5, RNA in situ); 2 more
- prrx1a: (Segmentation:20-25 somites, RNA in situ) PMID:23201163
- pttg1ipb: (Segmentation:20-25 somites, RNA in situ); (Segmentation:26+ somites, RNA in situ); 1 more
- rab11fip2: (Segmentation:5-9 somites, RNA in situ) PMID:20463035
- rab12: (Segmentation:5-9 somites, RNA in situ) PMID:20463035
- rab32a (RAB32a, member RAS oncogene family): (Pharyngula:Prim-5, RNA in situ); (Segmentation:20-25 somites, RNA in situ); 1 more
- rab3c: (Segmentation:5-9 somites, RNA in situ) PMID:20463035
- rab7a: (Segmentation:20-25 somites, RNA in situ); (Segmentation:26+ somites, RNA in situ); 1 more
- rab7b: (Segmentation:26+ somites, RNA in situ); (Pharyngula:Prim-5, RNA in situ); 1 more
- rarga: (Segmentation:1-4 somites, RNA in situ); (Segmentation:10-13 somites, RNA in situ); 1 more
- rargb: (Segmentation:14-19 somites, RNA in situ) PMID:17195188; (Segmentation:10-13 somites, RNA in situ) PMID:17195188; 1 more
- rasl11a (RAS-like, family 11, member A): (Segmentation:14-19 somites, RNA in situ)
- rbp4l: (Segmentation:26+ somites, RNA in situ); (Segmentation:20-25 somites, RNA in situ); 1 more
- rgs14a: (Pharyngula:Prim-5, RNA in situ); (Segmentation:20-25 somites, RNA in situ); 1 more
- rhoub: (Segmentation:14-19 somites, RNA in situ)
- rnf41: (Pharyngula:Prim-5, RNA in situ) PMID:21596016
- rtknb: (Segmentation:14-19 somites, RNA in situ)
- rxraa: (Pharyngula:Prim-5, RNA in situ) PMID:17195188; (Segmentation:14-19 somites, RNA in situ) PMID:17195188
- rxrga (retinoid x receptor, gamma a): (Pharyngula:Prim-5, RNA in situ) PMID:17195188
- sb:cb166: (Segmentation:14-19 somites, RNA in situ) PMID:19007914; (Segmentation:10-13 somites, RNA in situ) PMID:19007914
- sb:cb176: (Segmentation:14-19 somites, RNA in situ)
- sb:cb234: (Segmentation:14-19 somites, RNA in situ)
- sb:cb247 (sb:cb247): (Segmentation:14-19 somites, RNA in situ)
- sb:cb429: (Segmentation:20-25 somites, RNA in situ); (Segmentation:26+ somites, RNA in situ); 1 more
- sb:eu188: (Segmentation:20-25 somites, RNA in situ); (Segmentation:26+ somites, RNA in situ); 1 more
- sb:eu383 (sb:eu383): (Segmentation:20-25 somites, RNA in situ); (Segmentation:26+ somites, RNA in situ); 1 more
- sdc4: (Pharyngula:Prim-5, RNA in situ) PMID:27143125; (Segmentation:20-25 somites, RNA in situ) PMID:18403410; 1 more
- selenoj: (Segmentation:20-25 somites, RNA in situ) PMID:16260744; (Pharyngula:Prim-5, RNA in situ) PMID:16260744
- sema3d: (Segmentation:14-19 somites, RNA in situ) PMID:9915572; (Pharyngula:Prim-5, RNA in situ) PMID:16860789; 3 more
- sfrp2: (Pharyngula:Prim-5, RNA in situ); (Segmentation:20-25 somites, RNA in situ); 1 more
- shha: (Segmentation:14-19 somites, RNA in situ) PMID:10683174; (Segmentation:5-9 somites, RNA in situ) PMID:10683174
- si:busm1-172d23.2: (Segmentation:26+ somites, RNA in situ); (Segmentation:20-25 somites, RNA in situ); 1 more
- si:ch73-364h19.1: (Segmentation:5-9 somites, RNA in situ); (Segmentation:10-13 somites, RNA in situ); 1 more
- si:dkey-251i10.2 (si:dkey-251i10.2): (Segmentation:20-25 somites, RNA in situ); (Pharyngula:Prim-5, RNA in situ); 1 more
- skida1: (Segmentation:5-9 somites, RNA in situ); (Segmentation:1-4 somites, RNA in situ); 1 more
- slc1a3a (solute carrier family 1 member 3a): (Segmentation:14-19 somites, RNA in situ)
- slc22a7a: (Segmentation:26+ somites, RNA in situ); (Segmentation:20-25 somites, RNA in situ); 1 more
- slc24a4a: (Segmentation:26+ somites, RNA in situ); (Segmentation:20-25 somites, RNA in situ); 1 more
- slc39a1 (solute carrier family 39 member 1): (Segmentation:26+ somites, RNA in situ); (Pharyngula:Prim-5, RNA in situ); 1 more
- slc45a2: (Segmentation:26+ somites, RNA in situ); (Pharyngula:Prim-5, RNA in situ); 1 more
- slc4a2b: (Segmentation:14-19 somites, RNA in situ)
- slmapb: (Segmentation:10-13 somites, RNA in situ); (Segmentation:1-4 somites, RNA in situ); 1 more
- snai1b: (Pharyngula:Prim-5, RNA in situ) PMID:10357894; (Pharyngula:Prim-5, RNA in situ) PMID:18369445; 37 more
- snai2 (snail family zinc finger 2): (Segmentation:5-9 somites, RNA in situ); (Segmentation:5-9 somites, RNA in situ) PMID:26529121; 6 more
- sox10 (SRY-box transcription factor 10): (Segmentation:14-19 somites, RNA in situ) PMID:27790787; (Segmentation:14-19 somites, RNA in situ) PMID:16499899; 52 more
- sox1b: (Segmentation:5-9 somites, RNA in situ) PMID:36117635
- sox4a: (Segmentation:14-19 somites, RNA in situ) PMID:16055112
- sox4b (SRY-box transcription factor 4b): (Pharyngula:Prim-5, RNA in situ) PMID:16055112
- sox9a: (Segmentation:1-4 somites, RNA in situ) PMID:15689370; (Segmentation:5-9 somites, RNA in situ) PMID:30073783; 2 more
- sox9b: (Segmentation:5-9 somites, RNA in situ) PMID:17013879; (Segmentation:5-9 somites, RNA in situ) PMID:29216270; 23 more
- spry1: (Segmentation:26+ somites, RNA in situ) PMID:18729221
- sqstm1: (Segmentation:14-19 somites, RNA in situ); (Segmentation:20-25 somites, RNA in situ); 2 more
- stmn1b: (Pharyngula:Prim-5, RNA in situ) PMID:19166982
- syngr1a: (Pharyngula:Prim-5, RNA in situ); (Segmentation:20-25 somites, RNA in situ); 2 more
- sypl2b: (Segmentation:20-25 somites, RNA in situ); (Segmentation:26+ somites, RNA in situ); 2 more
- tbc1d5: (Segmentation:26+ somites, RNA in situ); (Segmentation:20-25 somites, RNA in situ); 1 more
- tent5ba: (Segmentation:1-4 somites, RNA in situ); (Segmentation:5-9 somites, RNA in situ); 1 more
- tfap2a: (Segmentation:10-13 somites, RNA in situ) PMID:16499899; (Segmentation:10-13 somites, RNA in situ); 23 more
- tfec: (Pharyngula:Prim-5, RNA in situ) PMID:27402973; (Segmentation:26+ somites, RNA in situ) PMID:28556369; 4 more
- tmem243a: (Segmentation:26+ somites, RNA in situ); (Segmentation:14-19 somites, RNA in situ); 2 more
- tmem268 (transmembrane protein 268): (Segmentation:26+ somites, RNA in situ); (Segmentation:14-19 somites, RNA in situ); 2 more
- traf4a: (Segmentation:14-19 somites, RNA in situ) PMID:15749085; (Segmentation:5-9 somites, RNA in situ) PMID:15749085; 2 more
- tspan36: (Segmentation:14-19 somites, RNA in situ)
- twist1a: (Pharyngula:Prim-5, RNA in situ) PMID:17929053
- tyr: (Pharyngula:Prim-5, RNA in situ) PMID:28192799
- ube2ib: (Pharyngula:Prim-5, RNA in situ) PMID:17035631
- ved: (Segmentation:1-4 somites, RNA in situ); (Segmentation:10-13 somites, RNA in situ); 1 more
- vgll2a: (Segmentation:5-9 somites, RNA in situ) PMID:36117635
- vox: (Segmentation:5-9 somites, RNA in situ) PMID:10926766
- wnt5b: (Pharyngula:Prim-5, RNA in situ) PMID:17013879
- xbp1: (Segmentation:14-19 somites, RNA in situ)
- zbtb10: (Segmentation:5-9 somites, RNA in situ); (Segmentation:1-4 somites, RNA in situ); 1 more
- zeb2a: (Segmentation:14-19 somites, RNA in situ); (Pharyngula:Prim-5, RNA in situ) PMID:18351671
- zfp36l1b: (Segmentation:10-13 somites, RNA in situ); (Segmentation:1-4 somites, RNA in situ); 2 more
- zgc:110239: (Segmentation:26+ somites, RNA in situ); (Pharyngula:Prim-5, RNA in situ); 2 more
- zgc:113337: (Segmentation:20-25 somites, RNA in situ); (Pharyngula:Prim-5, RNA in situ); 2 more
- zgc:91968: (Pharyngula:Prim-5, RNA in situ); (Segmentation:20-25 somites, RNA in situ); 1 more
- zmat1: (Segmentation:14-19 somites, RNA in situ)

Further genes annotated to more specific terms (94):
- idh1 (isocitrate dehydrogenase (NADP(+)) 1)
- hand2 (heart and neural crest derivatives expressed 2)
- gfra1b (gdnf family receptor alpha 1b)
- gjb8 (gap junction protein beta 8)
- sumo2b (small ubiquitin like modifier 2b)
- nr2f1b (nuclear receptor subfamily 2, group F, member 1b)
- chrna4b (cholinergic receptor, nicotinic, alpha 4b)
- dact3a (dishevelled binding antagonist of beta catenin 3a)
- rab38a (RAB38a, member RAS oncogene family)
- fosab (Fos proto-oncogene, AP-1 transcription factor subunit b)
- ret (ret proto-oncogene receptor tyrosine kinase)
- nf2a (NF2, moesin-ezrin-radixin like (MERLIN) tumor suppressor a)
- fli1 (Fli-1 proto-oncogene, ETS transcription factor)
- sod2 (superoxide dismutase 2, mitochondrial)
- nr4a2b (nuclear receptor subfamily 4, group A, member 2b)
- gfra1a (gdnf family receptor alpha 1a)
- tgfbi (transforming growth factor, beta-induced)
- ptger4b (prostaglandin E receptor 4 (subtype EP4) b)
- zic2b (zic family member 2 (odd-paired homolog, Drosophila) b)
- mafba (MAF bZIP transcription factor Ba)
- wnt5a (wingless-type MMTV integration site family, member 5a)
- fosaa (Fos proto-oncogene, AP-1 transcription factor subunit a)
- hes4 (hes family bHLH transcription factor 4)
- hhip (hedgehog interacting protein)
- nrp1a (neuropilin 1a)
- irx7 (iroquois homeobox 7)
- igfbp3 (insulin like growth factor binding protein 3)
- dmbx1a (diencephalon/mesencephalon homeobox 1a)
- elavl3 (ELAV like RNA binding protein 3)
- pdgfrb (platelet-derived growth factor receptor, beta polypeptide)
- tgfb3 (transforming growth factor, beta 3)
- dlx2b (distal-less homeobox 2b)
- neurod4 (neuronal differentiation 4)
- hdac4 (histone deacetylase 4)
- hes3 (hes family bHLH transcription factor 3)
- nr2f5 (nuclear receptor subfamily 2, group F, member 5)
- cers1 (ceramide synthase 1)
- alx4a (ALX homeobox 4a)
- hoxb1a (homeobox B1a)
- tncb (tenascin Cb)
- trpm3 (transient receptor potential cation channel, subfamily M, member 3)
- lhx5 (LIM homeobox 5)
- sumo3a (small ubiquitin like modifier 3a)
- cdx4 (caudal type homeobox 4)
- kitlga (kit ligand a)
- mycn (MYCN proto-oncogene, bHLH transcription factor)
- nr2f2 (nuclear receptor subfamily 2, group F, member 2)
- cdh1 (cadherin 1, type 1, E-cadherin (epithelial))
- zic2a (zic family member 2 (odd-paired homolog, Drosophila), a)
- sumo1 (small ubiquitin like modifier 1)
- nrp2b (neuropilin 2b)
- snai1a (snail family zinc finger 1a)
- mecom (MDS1 and EVI1 complex locus)
- raraa (retinoic acid receptor, alpha a)
- LOC101883808 (kelch domain-containing protein 1)
- trpm1b (transient receptor potential cation channel, subfamily M, member 1b)
- twist1b (twist family bHLH transcription factor 1b)
- id3 (inhibitor of DNA binding 3)
- rgs2 (regulator of G protein signaling 2)
- nf2b (NF2, moesin-ezrin-radixin like (MERLIN) tumor suppressor b)
- cdh6 (cadherin 6)
- cygb1 (cytoglobin 1)
- zeb2b (zinc finger E-box binding homeobox 2b)
- sacs (sacsin molecular chaperone)
- gata3 (GATA binding protein 3)
- irx1b (iroquois homeobox 1b)
- st3gal4 (ST3 beta-galactoside alpha-2,3-sialyltransferase 4)
- chga (chromogranin A)
- lats2 (large tumor suppressor kinase 2)
- rpe65b (retinoid isomerohydrolase RPE65 b)
- etv4 (ETS variant transcription factor 4)
- efnb2a (ephrin B2a)
- tfap2e (transcription factor AP-2 epsilon)
- jag1b (jagged canonical Notch ligand 1b)
- atoh8 (atonal bHLH transcription factor 8)
- sox8b (SRY-box transcription factor 8b)
- csf1ra (colony stimulating factor 1 receptor, a)
- lbh (LBH regulator of WNT signaling pathway)
- ofcc1 (orofacial cleft 1 candidate 1)
- cax1 (cation/H+ exchanger protein 1)
- alx4b (ALX homeobox 4b)
- mef2ca (myocyte enhancer factor 2ca)
- atp11a (ATPase phospholipid transporting 11A)
- fgf20b (fibroblast growth factor 20b)
- ebf2 (EBF transcription factor 2)
- nrp1b (neuropilin 1b)
- tyrp1a (tyrosinase-related protein 1a)
- itga5 (integrin subunit alpha 5)
- socs4 (suppressor of cytokine signaling 4)
- nrp2a (neuropilin 2a)
- prrx1b (paired related homeobox 1b)
- pax7b (paired box 7b)
- gbx2 (gastrulation brain homeobox 2)
- xdh (xanthine dehydrogenase)
